OMIM Gene-Disease Associations
Organism: Homo sapiens
Source: Harmonizome
Disease- or phenotype-causing gene mutations for heritable human diseases or phenotypes curated from biomedical publications

## {sudden infant death syndrome, susceptibility to}
Genes: SCN5A

## charcot-marie-tooth disease, recessive intermediate c
Genes: PLEKHG5

## myopia 15
Genes: MYP15

## {scoliosis, idiopathic, susceptibility to, 4}
Genes: IS4

## gastrointestinal stromal tumor, familial
Genes: KIT

## thyroid hormone resistance
OMIM mapping confirmed by DO. [LS]. (Human Disease Ontology, DOID_11633)
Genes: THRB

## hemangioma, capillary infantile, somatic
Genes: FLT4, KDR

## cardiomyopathy, dilated, 1w
Genes: VCL

## capillary malformations, congenital, 1, somatic, mosaic
Genes: GNAQ

## spastic paraplegia 54, autosomal recessive
Genes: DDHD2

## [low density lipoprotein cholesterol level qtl 3]
Genes: HMGCR

## emphysema-cirrhosis, due to aat deficiency
Genes: SERPINA1

## hypothyroidism, congenital, nongoitrous
Genes: TSHR

## hypouricemia, renal, 2
Genes: SLC2A9

## factor xii deficiency
OMIM mapping confirmed by DO. [SN]. (Human Disease Ontology, DOID_2231)
Genes: F12

## {glioma susceptibility 2}
Genes: PTEN

## cornelia de lange syndrome 4
Genes: RAD21

## {human herpesvirus 8, susceptibility to}
Genes: HHV8S

## optic atrophy 6
Genes: OPA6

## ataxia-telangiectasia-like disorder
Genes: MRE11

## tyrosinemia, type iii
A tyrosinemia that has_material_basis_in deficiency of 4-hydroxyphenylpyruvate dioxygenase disrupting the break down of tyrosine. (Human Disease Ontology, DOID_0050727)
Genes: HPD

## focal dermal hypoplasia
OMIM mapping confirmed by DO. [SN]. (Human Disease Ontology, DOID_2120)
Genes: PORCN

## cardiomyopathy, familial hypertrophic, 22
Genes: MYPN

## hereditary motor and sensory neuropathy, type iic
Genes: TRPV4

## {uric acid concentration, serum, qtl 2}
Genes: SLC2A9

## congenital disorder of glycosylation, type ii
A congenital disorder of glycosylation that involves malfunctioning trimming/processing of the protein-bound oligosaccharide chain. (Human Disease Ontology, DOID_0050571)
Genes: ALG2

## hypogonadotropic hypogonadism 9 with or without anosmia
Genes: NSMF

## deafness, autosomal recessive 12
Genes: CDH23

## ciliary dyskinesia, primary, 8
Genes: CILD8

## {encephalopathy, acute, infection-induced, susceptibility to, 6}
Genes: TICAM1

